Gene list: regulation of dendrite extension
Species: Homo sapiens
Database: Harmonizome dataset GO Biological Process Annotations 2025
Link: http://amigo.geneontology.org/amigo/term/GO:1903859
Set type: biological process
Association: gene-biological process associations from curated gene annotations
Measurement: association by literature curation

Genes (18):
CPNE5, CPNE6, CPNE9, ITSN2, NEDD4L, OSTN, PLAA, RASAL1, RIMS1, RIMS2, RNF157, SMURF1, SYT1, SYT17, SYT2, SYT3, SYT4, UNC13A
